# ubiquitin-dependent protein catabolic process via the N-end rule pathway

Organism: Arabidopsis thaliana
Source: Gene Ontology annotations
Aspect: biological process
Evidence codes: IBA biological aspect of ancestor; IDA direct assay; IEA electronic annotation

The chemical reactions and pathways resulting in the breakdown of a protein or peptide covalently tagged with ubiquitin, via the N-end rule pathway. In the N-end rule pathway, destabilizing N-terminal residues (N-degrons) in substrates are recognized by E3 ligases (N-recognins), whereupon the substrates are linked to ubiquitin and then delivered to the proteasome for degradation.

Genes annotated directly (3):
- PRT6 (proteolysis 6): involved in, IEA; IBA
- PRT1 (proteolysis 1): involved in, IDA PMID:14551326
- BIG (auxin transport protein (BIG)): involved in, IBA

Identifier: GO:0071596
Synonyms: ubiquitin-dependent protein breakdown via the N-end rule pathway; ubiquitin-dependent protein catabolism via the N-end rule pathway; ubiquitin-dependent protein degradation via the N-end rule pathway
Parent terms: is a proteasome-mediated ubiquitin-dependent protein catabolic process
